Organism: Homo sapiens
Source: Rat Genome Database disease ontology annotations
Evidence codes: IAGP association of genotype and phenotype

Genes annotated directly (2):
- MYH11 (myosin heavy chain 11): IAGP from ClinVar PMID:31044419
- GABRG2 (gamma-aminobutyric acid type A receptor subunit gamma2): IAGP from ClinVar PMID:25741868

Further genes annotated to more specific terms (3):
ACTA2, ACTA2-AS1, ITPR1

Disease: Mydriasis
Dilation of pupils to greater than 6 mm combined with failure of the pupils to constrict when stimulated with light. This condition may occur due to injury of the pupillary fibers in the oculomotor nerve, in acute angle-closure glaucoma, and in ADIE SYNDROME.
Identifier: DOID:9007554
Parent terms: is a pupil disease
Child terms with annotated genes: Congenital Mydriasis (3)
